Transcription factor: E2F5 (E2F transcription factor 5)
Species: Homo sapiens
Database: ChEA3 tissue library, heart
Content: genes co-expressed with the factor in samples of this tissue

Co-expressed genes (299):
MSH6, ZNF286A, DNA2, ZNF608, ZIK1, ZNF525, MSH2, HELLS, SCML2, STRBP, KDM1A, LGR4, IPO5P1, POLD3, ZNF43, DEPDC1B, FANCD2, PPAT, ZSCAN12, HNRNPU, FANCI, CCDC138, TTF2, SMC3, MIS12,
ZNF195, HNRNPA1, P3H2, MTF2, NDC1, CDC7, MBTD1, NPM1, FLVCR1, CDCA7, CENPV, XRCC5, ZNF334, MYCL, ZNF649, SPMIP5, KNOP1, NCAPG, NUP205, NUP50, NONO, ACVR2B, ZNF681, ZNF730, ZKSCAN2,
SOX11, BEND3, BRIP1, CCNJ, CPSF6, FBXO5, SINHCAF, DSG2, ZNF614, KDM6A, FGF10, ADGRV1, NUP160, ARHGAP19, CHEK1, MEX3C, WNK3, MSANTD3-TMEFF1, MEIS1, RP11-255H23.2, SALL4, RBBP4, SUV39H2, ZNF93, CCNF,
FUBP1, DLG3, TTLL4, SPAG5, SFPQ, CSE1L, STIL, EZH2, INAVA, SMARCAD1, ZNF28, PROKR1, ZNF551, RBM12, PLCH1, CPSF3, POLA1, TIAM2, GMPS, ASXL3, TCF20, ZNF737, PTPN13, MAP3K9, PLK4,
HAUS6, RFWD3, PHF6, WDHD1, DLGAP5, TET1, SERINC5, MED28, KEL, CLCN5, GAD1, DHX57, CECR2, ZGRF1, KIF15, LAPTM4B, HNRNPR, LRRC9, ZMYM4, MCM10, ZNF92, POGK, DTNB, TOPBP1, STOX1,
CNTNAP2, ARHGAP42, KIAA1958, ARSL, FZD3, ZNF124, POLE, DTL, GSTCD, MCM8, EXOSC10, ZNF519, ZNF625, EDRF1, FAM169A, CDC25C, SYNDIG1L, NCBP3, HAUS1, DBF4, CCDC77, HAS2, PAICS, ZDHHC23, PSPC1,
FIRRM, EIF4B, USP51, ZNF138, SPIN4, SIN3A, TMPO, EIF2S3, GINS1, ADAM28, IPO9, BNIP3P17, CDC25A, SRSF7, BUB1B, CASK, ATXN7L3B, ZNF627, PRR14L, MASTL, DSC2, SEPTIN3, ZNF761, SYCP2L, KLHL23,
GTF3C2, TRIM71, TENM3, CLVS2, RPL6, RP5-862P8.2, ZNF714, GREB1L, RAB39A, GXYLT1, API5, LMNB1, MIER3, ZSCAN29, CRACD, TDP1, PAQR8, DDIAS, AUNIP, EFS, EEF1G, RFC3, CEP72, ZNF134, DCC,
CBX1, ZNF702P, NEO1, SKA1, EML4, NUP155, UGT3A2, PASK, TTI1, DDX11, CCDC14, RASSF10, UNC5D, TENM4, TIMELESS, DGKK, TRIM36, PNN, TMEM167A, DYRK2, ELOVL6, ZNF107, PPM1H, TPM3P9, SALL1,
SLC25A13, CCKBR, FAM234B, OFD1, ARID2, JAKMIP2, TIGD4, CKAP5, PSIP1, CCDC34, ST13, CELSR3, RP11-1035H13.3, MACROH2A2, U2SURP, TMSB15A, BORA, ZBTB34, SASS6, ESPL1, CENPH, KIF5C, MIS18BP1, CCNT2, JADE3,
ZNF732, REST, NINL, TIA1, B4GALT6, CHRNA3, RFX3, KIF4A, COL25A1, PRTG, PROM1, CCNC, TIAM1, DENND11, NUDT21, CNOT10, RBBP8, GRK3, RP11-746P2.3, ANAPC1, TFAM, NUP153, ADAMTS20, RAD54L2, CPAP,
HNRNPC, LDAH, RP11-244E17.1, NVL, YAP1, ZFP62, ZNF443, CHRNB4, ZNF214, KIT, FBN3, C4orf46, RNF138, WRN, RIMKLB, CTD-2561J22.2, ALDH7A1, CAPN13, SSRP1, LAMA1, PRKX, LTA4H, KIF18A, NETO1
